GO term: galactose metabolic process
Species: Mus musculus
Database: Gene Ontology annotations
Description: The chemical reactions and pathways involving galactose, the aldohexose galacto-hexose. D-galactose is widely distributed in combined form in plants, animals and microorganisms as a constituent of oligo- and polysaccharides; it also occurs in galactolipids and as its glucoside in lactose and melibiose.
Identifier: GO:0006012
Synonyms: galactose metabolism
Parent terms: is a hexose metabolic process
Child terms with annotated genes: galactose catabolic process (11)
Aspect: biological process
Evidence codes: IBA biological aspect of ancestor; IDA direct assay; IEA electronic annotation; IMP mutant phenotype; ISO sequence orthology; ISS sequence or structural similarity

Genes annotated directly (7):
- B4galt1 (UDP-Gal:betaGlcNAc beta 1,4- galactosyltransferase, polypeptide 1): acts upstream of or within, IDA PMID:9813328
- Chst1 (carbohydrate sulfotransferase 1): involved in, IEA; ISO
- Gale (galactose-4-epimerase, UDP): acts upstream of or within, IDA PMID:14741191 | involved in, IEA
- Galk1 (galactokinase 1): acts upstream of or within, IMP PMID:10915771; IDA PMID:186024 | involved in, IEA; IBA; ISO
- Galk2 (galactokinase 2): involved in, IEA; IBA
- Galm (galactose mutarotase): involved in, IEA; ISO
- Galt (galactose-1-phosphate uridyl transferase): acts upstream of or within, IMP PMID:14741191 | involved in, IEA; ISS; ISO

Further genes annotated to more specific terms (7):
Glb1, Glb1l, Glb1l2, Glb1l3, Gm1110, Mgat1, Pgm1
